LBHD1 (Homo sapiens): relations recorded in curated interaction databases

LBHD1 interacts with ARCN1 (IntAct/BioGRID) [PMID 32296183]; AURKA (IntAct/BioGRID) [PMID 28514442, 33961781]; CTU1 (IntAct/BioGRID) [PMID 28514442, 33961781]; CTU2 (IntAct/BioGRID) [PMID 28514442, 33961781]; ERBB3 (IntAct/BioGRID) [PMID 31980649]; FBXO11 (IntAct/BioGRID) [PMID 28514442, 33961781]; FNTB (IntAct/BioGRID) [PMID 28514442, 33961781]; HNF4A (BIND) [PMID 14988562]; HSPB1 (IntAct) [PMID 25277244]; LYAR (IntAct) [PMID 17353931]; NADSYN1 (BioGRID) [PMID 33961781]; NOP56 (BioGRID) [PMID 26496610]; OBSL1 (IntAct/BioGRID) [PMID 28514442, 33961781]; RAF1 (BioGRID) [PMID 36244648]; STRADA (IntAct/BioGRID) [PMID 28514442, 33961781].